Organism: Homo sapiens
Source: Harmonizome dataset HPO Gene-Disease Associations
Set type: phenotype
Association: gene-phenotype associations by mapping disease genes to disease phenotypes
Measurement: association by data aggregation

Genes (16):
CACNA1A, COCH, DSPP, JAK2, KCNQ4, MFN2, MPL, NAGA, NF2, P2RX2, SDHAF2, SDHB, SDHC, SDHD, TET2, VHL

Gene list: tinnitus
Tinnitus is an auditory perception that can be described as the experience of sound, in the ear or in the head, in the absence of external acoustic stimulation. (Human Phenotype Ontology, HP_0000360)
Link: http://compbio.charite.de/hpoweb/showterm?id=HP:0000360
